# VPS9 domain

Organism: Homo sapiens
Source: Harmonizome dataset InterPro Predicted Protein Domain Annotations
Set type: protein domain
Association: protein-protein domain associations by sequence similarity to domain signatures
Measurement: association by computational motif search

Genes (10):
ALS2, ALS2CL, ANKRD27, GAPVD1, RABGEF1, RIN1, RIN2, RIN3, RINL, VPS9D1

Link: https://www.ebi.ac.uk/interpro/entry/IPR003123
